GO0016462 pyrophosphatase activity
Mus musculus, miEAA, miRWalk GO mature

microRNAs (4):
- mmu-miR-122-5p
- mmu-miR-149-5p
- mmu-miR-17-5p
- mmu-miR-19b-3p
